Gene set: th2
Species: Homo sapiens
Database: Harmonizome dataset GeneRIF Biological Term Annotations
Set type: biological term
Association: gene-biological term associations from literature-supported statements describing functions of genes
Measurement: association by literature curation

Genes (191):
TPH1, CD27, CD81, CD46, ST2, EGR1, CHST6, CD80, CCL22, DUOX2, CCL20, GIMAP4, RNF2, KLK7, IL12RB1, MPL, IL13, IFNL2, CCR5, DPP4, CHUK, TGFB1, CXCL13, DUOX1, CCR7,
IL9R, MAP3K14, CIITA, MIF, C3AR1, TSLP, IL6R, IL2, TNFSF4, IL10, PTGDR2, ADAM33, CXCL9, DSG3, PCGF2, STAT3, DEFB103B, TNFRSF8, CD226, FCGR2B, IFNG, CCL27, NOD1, CLECL1, LTA,
CD70, CXCR3, CCR3, NFKB1, LAT, IGFBP3, IFNL1, CD5, ERBB2, CMIP, TNF, HDAC9, IL19, IL6, ICOS, SPDEF, IL27, NPPA, SPP1, IL31, TLR8, SLC2A1, ITK, IL33, TNFSF8,
VNN3P, S100A4, IL33R, IL5, PMCH, ICAM3, NCAM1, GFI1, IL12A, JUN, CD1C, MMP2, GATA1, CCL11, ELN, TIMD4, CCL24, DOK1, CSF2, GZMB, IFNL3, CD4, CTAG1B, CCL13, HSD11B1,
IL18, CCL26, PROCR, GATA3, PVR, MMP9, TSHR, TLR7, KMT2A, VEGFA, CARD11, THBS1, CYSLTR1, TBX21, ESR1, MYB, CCR4, IL21, IRAK3, LCP2, IL31RA, IL1B, IL4R, STAT6, IRF4,
ADRB2, IL17A, HDAC1, TLR9, CD40LG, CCL17, IL3, CCR8, IL12B, CFLAR, BDNF, CCL18, HAVCR2, MRC1, TLR3, IL25, CCL2, IDO1, HRH4, MAF, TLR4, SATB1, LCK, IL23A, CD14,
CTBP2, VNN1, DNAJA3, CYSLTR2, UNC119, CD209, CCL23, HLA-G, CSF3, FOXP3, LIF, KLRC1, IL4, BMI1, CASP3, PAEP, MIR19A, IL1A, HSPA1A, TNFRSF4, PTGDS, CTLA4, RUNX3, APOBEC3G, MYO18A,
PMAIP1, GIMAP1, LGALS1, TYK2, TMED1, ICOSLG, MIR21, PPARG, IL9, PIBF1, IGF1, CLCA1, TLR2, IL20, THBD, NFATC2
